Organism: Homo sapiens
Source: Harmonizome
Sets of proteins targeted by drugs by manual literature curation

ATP1A1 (Almitrine)
AGTR1, CYP2C8, PTGS1, UGT1A3 (Candesartan; A benzimidazolecarboxylic acid that is 1H-benzimidazole-7-carboxylic acid substituted by an ethoxy group at position 2 and a ({2'-(1H-tetrazol-5-yl)[1,1'-biphenyl]-4-yl}methyl) group at position 1. It is a angiotensin receptor antagonist used for the treatment of hypertension. (Chemical Entities of Biological Interest Ontology, CHEBI_3347))
GRIA2 (Bromo-Willardiine)
MAOA, MAOB (Furazolidone)
GRIN1 (Dcka, 5,7-Dichlorokynurenic Acid)
PARP1 (3-Methoxybenzamide)
LCN2 (Trencam-3,2-Hopo)
ESR1, ESR2, HSD3B1, HSD3B2 (Trilostane)
CHRM1, HRH1 (Buclizine)
MAN2A1 ((1S,2S,3R,6R)-4-(hydroxymethyl)-6-(octylamino)cyclohex-4-ene-1,2,3-triol)
ABCB1, SLC22A1, SLC22A6, SLCO1B1, SLCO1B3 (Caspofungin)
PYGL (CP-526423)
VDR (Dihydrotachysterol)
CROT (3-Carboxy-N,N,N-Trimethyl-2-(Octanoyloxy)Propan-1-Aminium)
CYP11A1, CYP19A1, CYP1A2, CYP2C19, CYP3A4 (Aminoglutethimide)
OPRD1, OPRM1 (Oxymorphone)
MAPK14 (2-Chlorophenol; A monochlorophenol that has formula C6H5ClO. (Chemical Entities of Biological Interest Ontology, CHEBI_47083))
DTYMK (2',3'-Dideoxythymidine-5'-Monophosphate)
CNR1 (Rimonabant)
F2 (1-butanoyl-N-(4-carbamimidoylbenzyl)-L-prolinamide)
FGF1, FGF2, FGF4 (Pentosan Polysulfate)
SLC36A1 (D-Proline; The D-enantiomer of proline. (Chemical Entities of Biological Interest Ontology, CHEBI_16313))
ACHE (Physostigmine; An indole alkaloid that has formula C15H21N3O2. (Chemical Entities of Biological Interest Ontology, CHEBI_27953))
CYP24A1, UGT1A4, VDR (Paricalcitol)
PTPN1 (Sp7343-Sp7964)
PNP, SLC22A6, SLC29A1, SLC29A2 (Didanosine; A purine 2',3'-dideoxyribonucleoside that is inosine in which the hydroxy groups at both the 2' and the 3' positions on the sugar moiety have been replaced by hydrogen. (Chemical Entities of Biological Interest Ontology, CHEBI_490877))
PYGM (Indirubin-5-Sulphonate)
CYP2A6, CYP2E1, HTR2C, SLC6A4 (Dexfenfluramine)
ALB (Gadobenate Dimeglumine)
AKR1A1, AKR1B1, AKR1B10 (Tolrestat)

Collection: DrugBank Drug Targets
